microRNA set: Fut9
Species: Mus musculus
Database: miEAA, miRTarBase mature

microRNAs (9):
- mmu-let-7b-5p
- mmu-miR-136-5p
- mmu-miR-149-5p
- mmu-miR-15a-5p
- mmu-miR-190a-5p
- mmu-miR-223-3p
- mmu-miR-24-3p
- mmu-miR-297a-5p
- mmu-miR-9-5p
